# Neoplasm of the stomach

Organism: Homo sapiens
Source: Human Phenotype Ontology gene annotations

A tumor (abnormal growth of tissue) of the stomach.

Genes with this phenotype in their diseases (55):
- ACD (ACD shelterin complex subunit and telomerase recruitment factor): Familial melanoma (ORPHA:618, occasional)
- AKT1 (AKT serine/threonine kinase 1): colorectal cancer (OMIM:114500)
- APC (APC regulator of Wnt signaling pathway): colorectal cancer (OMIM:114500); Attenuated familial adenomatous polyposis (ORPHA:220460, frequent)
- AURKA (aurora kinase A): colorectal cancer (OMIM:114500)
- AXIN2 (axin 2): colorectal cancer (OMIM:114500)
- BAP1 (BRCA1 associated deubiquitinase 1): Familial melanoma (ORPHA:618, occasional)
- BAX (BCL2 associated X, apoptosis regulator): colorectal cancer (OMIM:114500)
- BMPR1A (bone morphogenetic protein receptor type 1A): juvenile polyposis syndrome (OMIM:174900, occasional)
- BRAF (B-Raf proto-oncogene, serine/threonine kinase): colorectal cancer (OMIM:114500)
- BUB1 (BUB1 mitotic checkpoint serine/threonine kinase): colorectal cancer (OMIM:114500)
- BUB1B (BUB1 mitotic checkpoint serine/threonine kinase B): colorectal cancer (OMIM:114500)
- CCND1 (cyclin D1): colorectal cancer (OMIM:114500)
- CDK4 (cyclin dependent kinase 4): Familial melanoma (ORPHA:618, occasional)
- CDKN2A (cyclin dependent kinase inhibitor 2A): Familial melanoma (ORPHA:618, occasional)
- CDKN2B (cyclin dependent kinase inhibitor 2B): Familial melanoma (ORPHA:618, occasional)
- CTNNB1 (catenin beta 1): colorectal cancer (OMIM:114500)
- DCC (DCC netrin 1 receptor): colorectal cancer (OMIM:114500)
- DLC1 (DLC1 Rho GTPase activating protein): colorectal cancer (OMIM:114500)
- EP300 (EP300 lysine acetyltransferase): colorectal cancer (OMIM:114500)
- EPCAM (epithelial cell adhesion molecule): Lynch syndrome (ORPHA:144, frequent)
- FGFR3 (fibroblast growth factor receptor 3): colorectal cancer (OMIM:114500)
- FLCN (folliculin): colorectal cancer (OMIM:114500)
- KIT (KIT proto-oncogene, receptor tyrosine kinase): Gastrointestinal stromal tumor (ORPHA:44890, very frequent)
- KRAS (KRas proto-oncogene, GTPase): Lynch syndrome (ORPHA:144, frequent)
- MC1R (melanocortin 1 receptor): Familial melanoma (ORPHA:618, occasional)
- MCC (MCC regulator of Wnt signaling pathway): colorectal cancer (OMIM:114500)
- MGMT (O-6-methylguanine-DNA methyltransferase): Familial melanoma (ORPHA:618, occasional)
- MITF (melanocyte inducing transcription factor): Familial melanoma (ORPHA:618, occasional)
- MLH1 (mutL homolog 1): Lynch syndrome (ORPHA:144, frequent)
- MLH3 (mutL homolog 3): colorectal cancer (OMIM:114500)
- MSH2 (mutS homolog 2): Lynch syndrome (ORPHA:144, frequent)
- MSH6 (mutS homolog 6): Lynch syndrome (ORPHA:144, frequent)
- NRAS (NRAS proto-oncogene, GTPase): colorectal cancer (OMIM:114500)
- PDE11A (phosphodiesterase 11A): Carney complex (ORPHA:1359, occasional)
- PDGFRA (platelet derived growth factor receptor alpha): Gastrointestinal stromal tumor (ORPHA:44890, very frequent)
- PDGFRL (platelet derived growth factor receptor like): colorectal cancer (OMIM:114500)
- PIK3CA (phosphatidylinositol-4,5-bisphosphate 3-kinase catalytic subunit alpha): Lynch syndrome (ORPHA:144, frequent); colorectal cancer (OMIM:114500)
- PLA2G2A (phospholipase A2 group IIA): colorectal cancer (OMIM:114500)
- PMS1 (PMS1 homolog 1, mismatch repair system component): Lynch syndrome (ORPHA:144, frequent)
- PMS2 (PMS1 homolog 2, mismatch repair system component): Lynch syndrome (ORPHA:144, frequent)
- POT1 (protection of telomeres 1): Familial melanoma (ORPHA:618, occasional)
- PRKAR1A (protein kinase cAMP-dependent type I regulatory subunit alpha): Carney complex (ORPHA:1359, occasional)
- PTPN12 (protein tyrosine phosphatase non-receptor type 12): colorectal cancer (OMIM:114500)
- PTPRJ (protein tyrosine phosphatase receptor type J): colorectal cancer (OMIM:114500)
- RAD54B (RAD54 homolog B): colorectal cancer (OMIM:114500)
- SDHA (succinate dehydrogenase complex flavoprotein subunit A): Gastrointestinal stromal tumor (ORPHA:44890, very frequent)
- SDHB (succinate dehydrogenase complex iron sulfur subunit B): Gastrointestinal stromal tumor (ORPHA:44890, very frequent)
- SDHC (succinate dehydrogenase complex subunit C): Gastrointestinal stromal tumor (ORPHA:44890, very frequent)
- SMAD4 (SMAD family member 4): juvenile polyposis syndrome (OMIM:174900, occasional)
- SRC (SRC proto-oncogene, non-receptor tyrosine kinase): colorectal cancer (OMIM:114500)
- TERF2IP (TERF2 interacting protein): Familial melanoma (ORPHA:618, occasional)
- TERT (telomerase reverse transcriptase): Familial melanoma (ORPHA:618, occasional)
- TGFBR2 (transforming growth factor beta receptor 2): Lynch syndrome (ORPHA:144, frequent)
- TLR2 (toll like receptor 2): colorectal cancer (OMIM:114500)
- TP53 (tumor protein p53): colorectal cancer (OMIM:114500)

Further genes annotated to more specific terms (30):
- AAGAB (alpha and gamma adaptin binding protein)
- ATM (ATM serine/threonine kinase)
- BCL10 (BCL10 immune signaling adaptor)
- BLM (BLM RecQ like helicase)
- BRCA2 (BRCA2 DNA repair associated)
- BUB3 (BUB3 mitotic checkpoint protein)
- CASP10 (caspase 10)
- CDH1 (cadherin 1)
- CEP57 (centrosomal protein 57)
- CHEK2 (checkpoint kinase 2)
- COL14A1 (collagen type XIV alpha 1 chain)
- ENG (endoglin)
- ERBB2 (erb-b2 receptor tyrosine kinase 2)
- FGFR2 (fibroblast growth factor receptor 2)
- IL1B (interleukin 1 beta)
- IL1RN (interleukin 1 receptor antagonist)
- IRF1 (interferon regulatory factor 1)
- KLF6 (KLF transcription factor 6)
- MDM2 (MDM2 proto-oncogene)
- MSH3 (mutS homolog 3)
- MUTYH (mutY DNA glycosylase)
- NPAT (nuclear protein, coactivator of histone transcription)
- POLD1 (DNA polymerase delta 1, catalytic subunit)
- POLE (DNA polymerase epsilon, catalytic subunit)
- PTCH1 (patched 1)
- RPS20 (ribosomal protein S20)
- SEMA4A (semaphorin 4A)
- STK11 (serine/threonine kinase 11)
- TREX1 (three prime repair exonuclease 1)
- TRIP13 (thyroid hormone receptor interactor 13)

Identifier: HP:0006753
Synonyms: Stomach tumor; Stomach tumour
Parent terms: is a Abnormal stomach morphology; is a Neoplasm of the gastrointestinal tract
Child terms with annotated genes: Multiple gastric polyps (7); Hamartomatous stomach polyps (1); Stomach cancer (34); Fundic gland polyposis (2); Gastric adenocarcinoma (2); Gastric lymphoma (1)
